Antrafenine Action Pathway
Mus musculus, SMPDB, Enrichment Map gene sets

Identifier: SMP0000693
Note: members projected from human orthologs

Genes (28):
- Gpx1 (glutathione peroxidase 1)
- Cyp2u1 (cytochrome P450, family 2, subfamily u, polypeptide 1)
- Ptgis (prostaglandin I2 (prostacyclin) synthase)
- Ggt1 (gamma-glutamyltransferase 1)
- Alox5 (arachidonate 5-lipoxygenase)
- Cyp4f17 (cytochrome P450, family 4, subfamily f, polypeptide 17)
- Prxl2b (peroxiredoxin like 2B)
- Cyp4f18 (cytochrome P450, family 4, subfamily f, polypeptide 18)
- Alox12b (arachidonate 12-lipoxygenase, 12R type)
- Akr1c18 (aldo-keto reductase family 1, member C18)
- Cyp4a32 (cytochrome P450, family 4, subfamily a, polypeptide 32)
- Ptgs2 (prostaglandin-endoperoxide synthase 2)
- Alox15 (arachidonate 15-lipoxygenase)
- Lta4h (leukotriene A4 hydrolase)
- Ptgs1 (prostaglandin-endoperoxide synthase 1)
- Cyp2c65 (cytochrome P450, family 2, subfamily c, polypeptide 65)
- Cyp4f15 (cytochrome P450, family 4, subfamily f, polypeptide 15)
- Alox8 (arachidonate 8-lipoxygenase)
- Ephx2 (epoxide hydrolase 2, cytoplasmic)
- Ptges (prostaglandin E synthase)
- Ptgds (prostaglandin D2 synthase (brain))
- Alox12 (arachidonate 12-lipoxygenase)
- Cyp2e1 (cytochrome P450, family 2, subfamily e, polypeptide 1)
- Cyp2j6 (cytochrome P450, family 2, subfamily j, polypeptide 6)
- Cyp2b10 (cytochrome P450, family 2, subfamily b, polypeptide 10)
- Cbr1 (carbonyl reductase 1)
- Tbxas1 (thromboxane A synthase 1, platelet)
- Ltc4s (leukotriene C4 synthase)
